microRNA set: UFM1 transferase activity (GO:0071568)
Species: Mus musculus
Database: miEAA, GO Annotations indirect mature

microRNAs (2):
mmu-miR-15a-5p, mmu-miR-9-5p
